microRNA set: RNA polymerase II distal enhancer sequence-specific DNA binding
Species: Mus musculus
Database: miEAA, miRPathDB GO Molecular function mature

microRNAs (1):
mmu-miR-713
